# negative regulation of mucus secretion

Organism: Homo sapiens
Source: Gene Ontology annotations
Aspect: biological process
Evidence codes: IEA electronic annotation

Any process that stops, prevents, or reduces the frequency, rate or extent of the regulated release of mucus from a cell or a tissue.

Genes annotated directly (1):
- PTGER1 (prostaglandin E receptor 1): involved in, IEA

Identifier: GO:0070256
Synonyms: negative regulation of mucus production
Parent terms: is a negative regulation of secretion; is a negative regulation of multicellular organismal process; is a regulation of mucus secretion
Regulates: negatively regulates mucus secretion
